Organism: Drosophila melanogaster
Source: FlyBase phenotype annotations (phenotypic class, or the anatomical structure affected)

Genes whose perturbation gives this phenotype (15):
- Atg1 (Autophagy-related 1): Atg1<3> (larval stage) PMID:19144852
- Syt7 (Synaptotagmin 7): Syt7<M1> (larval stage) PMID:32343229
- HDAC6 (Histone deacetylase 6): HDAC6<KO> PMID:24981865
- sax (saxophone): sax<unspecified> PMID:15046722
- Mad (Mothers against dpp): Mad<unspecified> PMID:15046722
- tkv (thickveins): tkv<unspecified> PMID:15046722
- Dys (Dystrophin): Dys<E6> PMID:21228159
- CG42795 (uncharacterized protein): blobby<null> (absent, larval stage) PMID:39747038
- brp (bruchpilot): brp<Δ190> (third instar larval stage) PMID:23960145; brp<69> PMID:16614170; brp<Δ170> (third instar larval stage) PMID:23960145
- wg (wingless): wg<l-12> PMID:12419243
- cv-c (crossveinless c): cv-c<1> PMID:21228159
- Med (Medea): Med<unspecified> PMID:15046722
- Nmnat (Nicotinamide mononucleotide adenylyltransferase): Nmnat<1> (somatic clone) PMID:17132048; Nmnat<2> (somatic clone) PMID:17132048
- Nlg2 (Neuroligin 2): Nlg2<KO70> PMID:21228178
- Snap25 (Synaptosomal-associated protein 25kDa): Snap25<ts> PMID:11726512

Phenotype: t-bar
T-shaped density that is found in the presynaptic region of a neuron.
Identifier: FBbt:00005117
Synonyms: T bar; T-bar
Parent terms: is a cell component; part of bouton
